Organism: Caenorhabditis elegans
Source: WormBase phenotype annotations

Genes whose perturbation gives this phenotype (29):
- emb-8 (NADPH--cytochrome P450 reductase): (RNAi) WBPaper00024324
- zyg-8 (Serine/threonine-protein kinase zyg-8): (RNAi) WBPaper00025054
- zyg-10: (allele) WB:WBVar00000378
- cdc-37 (Hsp90 chaperone protein kinase-targeting subunit;putative Hsp90 co-chaperone cdc37): (RNAi) WBPaper00025054
- cnt-2 (Arf-GAP with ANK repeat and PH domain-containing protein cnt-2): (allele) WBPaper00038432
- sep-1 (Separin homolog sep-1): (RNAi) WBPaper00005095
- nmy-2 (Myosin-11): (RNAi) WBPaper00025054
- cyp-31A2 (CYtochrome P450 family): (RNAi) WBPaper00033072
- gpr-1 (G-protein regulator 1): (RNAi) WBPaper00025054; (RNAi) WBPaper00033077; (RNAi) WBPaper00005945
- zyg-11 (Early embryogenesis protein zyg-11): (allele) WB:WBVar00089013
- pkc-3 (Protein kinase C-like 3): (RNAi) WBPaper00025054
- ced-4 (Cell death protein 4): (allele) WBPaper00038432
- K06A5.2 (DUF389 domain membrane protein): (RNAi) WBPaper00003402
- par-3 (PDZ domain-containing protein;Partitioning defective protein 3): (allele) WBPaper00001032; (allele) WBPaper00003469; (RNAi) WBPaper00025054
- lin-5 (Spindle apparatus protein lin-5): (RNAi) WBPaper00025054
- M117.3 (14-3-3 domain-containing protein): (RNAi) WBPaper00025054
- fzy-1 (WD repeat-containing protein fzy-1): (RNAi) WBPaper00005095
- fasn-1 (Fatty acid synthase): (RNAi) WBPaper00024324
- par-5 (14-3-3 domain-containing protein;14-3-3-like protein 1): (allele) WBPaper00005079; (RNAi) WBPaper00025054
- par-1 (Serine/threonine-protein kinase par-1): (allele) WBPaper00001032; (allele) WBPaper00035176; (RNAi) WBPaper00025054
- tbb-2 (Tubulin beta-2 chain): (allele) WBPaper00040126
- cdc-25.1 (M-phase inducer phosphatase cdc-25.1): (RNAi) WBPaper00003402
- par-2 (RING-type domain-containing protein): (allele) WBPaper00001032; (RNAi) WBPaper00025054; (RNAi) WBPaper00033077
- mat-3 (Cell division cycle protein 23 homolog): (RNAi) WBPaper00005095
- act-5 (Actin): (RNAi) WBPaper00025054
- par-6 (Partitioning defective protein 6): (RNAi) WBPaper00025054
- pod-2 (acetyl-CoA carboxylase;biotin carboxylase): (RNAi) WBPaper00024324
- snx-3 (Sorting nexin-3): (allele) WBPaper00040324
- gpr-2 (G-protein regulator 2): (RNAi) WBPaper00025054; (RNAi) WBPaper00033077; (RNAi) WBPaper00005945

Phenotype: asymmetric cell division defective early emb
Symmetric (PAR-like) divisions or excessive posterior displacement (zyg-8 like phenotypes).
Identifier: WBPhenotype:0000748
Parent terms: is a early embryonic lethal; is a asymmetric cell division variant
